Organism: Homo sapiens
Source: Harmonizome dataset DisGeNET Gene-Disease Associations
Set type: disease
Association: gene-disease associations curated from genetic association studies
Measurement: genetic association by data aggregation from genome-wide association and other genetic association studies

Genes (12):
INTU, CHD7, NUP107, FGF10, FGFR3, SALL1, GLI1, DACT1, RPS19, TBX5, CHSY1, FGFR2

Gene list: Partial Duplication Of Thumb Phalanx
A partial duplication, depending on severity leading to a broad or bifid appearance, affecting one or more of the phalanges of the thumb. As opposed to a complete duplication there is still a variable degree of fusion between the duplicated bones. (Human Phenotype Ontology, HP_0009944)
Link: https://www.disgenet.org/browser/0/1/0/C4082168
